# PMC6721423 F1

Organism: Homo sapiens
Source: Enrichr library PFOCR Pathways 2023
Set type: genes read from a pathway figure of a published paper
Resource: https://pfocr.wikipathways.org/

Genes (12):
CXCR4, MAOA, MTOR, PTEN, IL6R, BMI1, S100A4, IL6, GSK3B, STAT3, PAX7, PRMT5

Study: PMC6721423
